Organism: Danio rerio
Source: FishEnrichr library GO Biological Process 2018
Set type: genes annotated to a Gene Ontology biological process

Genes (51):
ctnnd2b, adcyap1a, plp1a, apoa4a, rb1, cbx6a, myo7aa, dtnbp1a, zgc:162608, stmn1b, LOC100537765, gdnfa, cdh4, tnikb, mnx1, ngfb, strada, mink1, shank1, smn1, map4l, zgc:100846, stmnd1, manf, nptxrb,
ngfa, cdh23, apoa4b, myo5b, pcdh18b, tnika, map4k4, apoeb, apoea, fmr1, cdh11, dclk1a, stmn3, stmn2b, gas7a, plp1b, map2, shtn1, shank2b, inab, adcyap1b, stmn1a, mvp, stmn4, stmn2a,
bicdl1

Set: neuron projection development (GO:0031175)
